Transcription factor: ZNF821 (zinc finger protein 821)
Species: Homo sapiens
Database: ChEA3 tissue library, innate immunity
Content: genes co-expressed with the factor in samples of this tissue

Co-expressed genes (300):
RAB11A, TSPAN12, TSLIG2, MOK, GINM1, CCDC34, RP11-196G11.1, ZNF713, NUDT8, EMC1, HIBCH, CTDSPL2, C11orf58, GALNT11, MCAM, PCYOX1, SLC1A3, GGH, NRSN2, LRRC47, BNIP3L, CLCN6, RP11-1021N1.1, PDHB, GLG1,
SNURF, MED29, ERG28, AIG1, CEP89, AP1S1, ERCC3, ZNF43, C2orf69, NIPSNAP1, LDLRAD3, AC027612.6, COMMD2, CWC15, ZNF708, NTNG1, SDR39U1, AC104532.2, IVNS1ABP, DPCD, SLITRK2, FN3K, PHF6, RAB6A, XXBAC-BPG181M17.5,
HMGN2P4, FKBP7, CALM3, EPDR1, PIK3R1, ING2, NDUFC1, MESD, ARVCF, SPIN2B, ANKRD39, BOLA2B, PNPLA3, ZNF84, CLYBL, MMGT1, SPAG16, CTNNBIP1, CDIP1, HCG4P5, URI1, PFDN2, RP11-613M10.9, GOPC, DZANK1,
THAP7, SMIM7, CNNM3, SIGLEC17P, SRD5A1, TMED4, SUGT1P3, CA10, EPM2A, SHLD3, PDIA5, C9orf85, UBA3, RP4-613B23.5, STX16, SNHG33, ZHX1-C8orf76, ZBTB49, SMUG1, SYNDIG1, DEMA1, TMA16, TATDN1, MED31, CRIPT,
INHCAP, AGPAT5, PDCD2L, ZNF10, PCBD1, BSG, ZDHHC21, CTD-3092A11.1, PMS2P4, IDNK, UQCR10, L3MBTL1, RNF121, NCBP2AS2, PMS1, SUMO1, DHRS13, ZNF420, RRAS, CFAP298, SLC25A29, ATPAF1, EIF1AY, TCEA1, CCDC177,
HSDL1, USP11, WRNIP1, ALDH4A1, ABCC6P1, TNNI2, GRIK2, KLC1, SLC39A9, RBM5, NSUN6, PTK2, FAM174C, NDUFAF6, NAXE, BLCAP, ZMYND10, MTCO1P15, CD99, FAM229B, FAM13C, ZC2HC1A, RBM12B, PSD, RCE1,
PPP2R1B, EGLN1P1, AC018755.18, SIGLEC11, RP11-540D14.8, SIKE1, EMC7, AKTIP, CAAP1, ZNF737, TPGS2, DPF1, GTF2H1, CSTF1, DYNC1LI2, STBD1, GOT2, HSPA14, OPA1, STRA13, MOCS2, UBE2L5, ALDH1B1, RP11-43F13.1, NTAQ1,
FAM117B, CAPN5, CNPY4, LRRC37A5P, MSH6, CBLN2, NALF1, ARL10, PDCL, ERBB2, SPATA6, SERGEF, RTN1, SRD5A3, UACA, REEP2, ELOVL2, HCN3, RAB3A, PSRC1, MAPK8IP2, SNAPC5, PPP2R5B, NUDT10, RP11-977G19.10,
GTF2IP1, KCND3, RP11-20I23.3, TOR1A, ALG1, CCDC25, ABHD14A-ACY1, SPATA20, NDUFC2-KCTD14, TCEAL1, CEP43, MTND2P29, CFDP1, PLEKHA3, DTD1, RAB14, ATG4C, TMSB4XP4, POLR2H, UBXN8, NLGN4X, ATG12, LRRC7, TSPAN6, NPHP3-ACAD11,
ARV1, TCEA2, RCN2, SLC41A3, PIP4P2, RWDD3, PJA1, ZNF254, KIFAP3, RNASEL, PON2, PCMTD1, DEPDC7, ISCU, PDZRN3, FAM184B, MIPEPP3, MTATP8P2, SRCIN1, RP11-114H7.1, COQ8B, CDNF, VPS33B, IGKV3D-15, PPP2R2B,
MORN4, PODXL2, MAP10, SLC35E4, JPH4, INTS15, ADD1, PPIC, BTF3L4, B3GLCT, LSM2, FDX1, TXNDC15, ZFP37, GTF2IP4, ANKRD50, PSPH, SCAMP3, ATAT1, DYNLT2B, PHB1P20, VAMP3, KCTD2, RAB18, RFX4,
BMP7, SYF2, PNMA8A, TUBB4A, TMEM169, EN1, KLF12, ACBD5, SOX1, POU3F3, ARHGEF4, FEZ1, LIN54, ATCAY, REEP1, IFT38, DENND2B, NDN, PPP2R2C, WWTR1, LMTK3, ABC12-47043100G14.2, AC005042.1, AC005176.1, AC006499.9
